Organism: Xenopus tropicalis
Source: Alliance of Genome Resources disease annotations
Evidence codes: IEA electronic annotation

Associated genes (11):
- tuba1al (tubulin alpha 1a like): implicated via orthology, IEA based on TUB1 (Sce), TUB3 (Sce)
- LOC100497157 (tubulin alpha-1A chain): implicated via orthology, IEA based on TUB1 (Sce), TUB3 (Sce)
- tuba1cl.3 (tubulin alpha 1c like, gene 3): implicated via orthology, IEA based on TUB1 (Sce), TUB3 (Sce)
- tuba1cl (tubulin alpha 1c like gene 1): implicated via orthology, IEA based on TUB1 (Sce), TUB3 (Sce)
- tubal3 (tubulin alpha like 3 gene 1): implicated via orthology, IEA based on TUB3 (Sce)
- tuba8 (tubulin alpha 8): implicated via orthology, IEA based on TUB1 (Sce)
- tuba1l (tubulin alpha 1 like): implicated via orthology, IEA based on TUB1 (Sce), TUB3 (Sce)
- tuba4a (tubulin alpha 4a): implicated via orthology, IEA based on TUB1 (Sce), TUB3 (Sce), TUBA4A (Hsa)
- tuba1c (tubulin alpha 1c): implicated via orthology, IEA based on TUB1 (Sce), TUB3 (Sce)
- tuba1b (tubulin alpha 1b): implicated via orthology, IEA based on TUB1 (Sce), TUB3 (Sce)
- tuba5 (tubulin alpha 5): implicated via orthology, IEA based on TUB1 (Sce), TUB3 (Sce)

Disease: amyotrophic lateral sclerosis type 22
An amyotrophic lateral sclerosis that has material basis in mutation in the TUBA4A gene on chromosome 2q35.
Identifier: DOID:0060355
Synonyms: ALS 22; ALS22; amyotrohpic lateral sclerosis 22 with or without frontotemporal dementia; amyotrophic lateral sclerosis 22; amyotrophic lateral sclerosis 22 with frontotemporal dementia; amyotrophic lateral sclerosis 22 with or without frontotemporal dementia
Parent terms: is a amyotrophic lateral sclerosis; is a frontotemporal dementia
